Gene set: winter
Species: Homo sapiens
Database: Harmonizome dataset GeneRIF Biological Term Annotations
Set type: biological term
Association: gene-biological term associations from literature-supported statements describing functions of genes
Measurement: association by literature curation

Genes (20):
- ADRB3 (adrenoceptor beta 3)
- APOA5 (apolipoprotein A5)
- CCK (cholecystokinin)
- CRY2 (cryptochrome circadian regulator 2)
- CTSB (cathepsin B)
- CYP2R1 (cytochrome P450 family 2 subfamily R member 1)
- FDFT1 (farnesyl-diphosphate farnesyltransferase 1)
- FTO (FTO alpha-ketoglutarate dependent dioxygenase)
- GC (GC vitamin D binding protein)
- IFNG (interferon gamma)
- IL10 (interleukin 10)
- IL1B (interleukin 1 beta)
- IL6 (interleukin 6)
- NPAS2 (neuronal PAS domain protein 2)
- S100B (S100 calcium binding protein B)
- TLR4 (toll like receptor 4)
- TP53 (tumor protein p53)
- UCP1 (uncoupling protein 1)
- UCP2 (uncoupling protein 2)
- VDR (vitamin D receptor)
